Organism: Homo sapiens
Source: Harmonizome dataset PFOCR Pathway Figure Associations 2024
Set type: pathway
Association: protein-pathway associations extracted from figures in published literature
Measurement: association by literature curation

Genes (8):
BAX, BID, HGF, HK2, MSC, MTOR, PIM1, PTEN

Gene set: PMC10607347__F3
The anti-apoptotic action of MSCs in the hepatocyte–MSC co-cultures (Pathway Figure Optical Character Recognition, )
Study: PMC10607347
Link: https://pfocr.wikipathways.org/figures/PMC10607347__F3.html
